negative regulation of D-glucose transmembrane transport
Bos taurus, Gene Ontology annotations

Any process that decreases the frequency, rate or extent of glucose transport across a membrane. Glucose transport is the directed movement of the hexose monosaccharide glucose into, out of or within a cell, or between cells, by means of some agent such as a transporter or pore.

Identifier: GO:0010829
Synonyms: negative regulation of glucose transmembrane transport
Parent terms: is a regulation of D-glucose transmembrane transport; is a negative regulation of transmembrane transport
Regulates: negatively regulates D-glucose transmembrane transport
Child terms with annotated genes: negative regulation of D-glucose import across plasma membrane (4)
Aspect: biological process
Evidence codes: IEA electronic annotation; ISS sequence or structural similarity

Genes annotated directly (2):
- INPP5K (inositol polyphosphate-5-phosphatase K): involved in, IEA
- PRKCB (protein kinase C beta): involved in, ISS; IEA

Further genes annotated to more specific terms (4):
PID1 LEP GRB10 APPL2
